CHAK1
Homo sapiens, Harmonizome dataset Kinase Library Serine Threonine Kinome Atlas

transient receptor potential cation channel, subfamily M, member 7. The protein encoded by this gene is both an ion channel and a serine/threonine protein kinase. The kinase activity is essential for the ion channel function, which serves to increase intracellular calcium levels and to help regulate magnesium ion homeostasis. Defects in this gene are a cause of amyotrophic lateral sclerosis-parkinsonism/dementia complex of Guam. Alternative splicing of this gene results in multiple transcript variants. [provided by RefSeq, Jul 2014] (NCBI Entrez Gene Database, 54822)

Set type: kinase
Association: substrate-kinase associations from high-thorughput phosphoproteomics data
Measurement: protein phosphorylation by PSPA

Genes (100):
STK38, VDR, PEAR1, RRAD, DMAP1, PPFIA1, SYBU, H1-10, AKAP12, TNRC6C, SMN2, MCM2, MCM4, HEXIM1, CHD1, SPEN, ATP8B1, CPSF7, EPS8, TRA2B, IRS1, HAUS8, LBR, ORAI1, PLEK,
YTHDC1, SELL, PELI1, SF3B1, NSMCE4A, ADD3, ADD2, ADD1, STK39, LDB1, MYH6, FRMD4B, TRIP12, ABHD11, SRSF4, SRSF7, SRSF1, SRSF2, DOT1L, SHC1, PPP2R5A, PTGDR2, PA2G4, PRKCH, MYH7,
KDM1A, RELA, DDX24, ZCCHC17, CHERP, PHF6, PHF2, ATRX, RPS6KB2, PRM1, PRM2, FGG, TICRR, DOCK8, FHOD1, COBLL1, KIDINS220, UFD1, ILF3, SLK, EFCAB14, WDR11, PGBD3, HOXA9, SUPT16H,
STK38L, KCNH2, HMGB1, RALA, BRAF, KCNK12, NUMB, NR2F6, TP53, DGKZ, DGKD, PARP4, SF1, NIFK, STK10, NOP2, SRRM2, H2AX, CCDC8, PDCD11, PIP4K2C, F2R, INCENP, IFI16, MYL9
